Organism: Homo sapiens
Source: miEAA, NPInter mature

microRNAs (4):
hsa-miR-125a-3p hsa-miR-125b-5p hsa-miR-4319 hsa-miR-588

microRNA set: GRN
